Phenotype: chemical compound accumulation: abnormal (glycosylphosphatidylinositol)
Species: Saccharomyces cerevisiae S288C
Database: Saccharomyces Genome Database phenotype annotations
Parent terms: is a chemical compound accumulation: abnormal

Genes whose perturbation gives this phenotype (1):
- LAS21 (mannose-ethanolamine phosphotransferase LAS21): null, classical genetics, elevated temperature (37°C), accumulation of an abnormal immature GPI intermediate (M4), and and minor amounts of GPI intermediat PMID:10329735; reduction of function, classical genetics, elevated temperature (37°C), accumulation of an abnormal immature GPI intermediate (M4), and minor amounts of GPI intermediate M0 PMID:10329735
